SEC24C (Homo sapiens): relations recorded in MSigDB transcription factor motif sets

SEC24C has its expression controlled by ATF2; ELK1; ETS1; ETS2; ETV4; ETV7; GABPA; GABPB1; GABPB2; HNF4A; JUN; MAZ; NRF1; PPARA; SOX9; SP1; SP3; STAT5A; STAT5B.